Factor: TAF12 (Taf12p)
Species: Saccharomyces cerevisiae
Database: ChIP-Atlas target genes
Method: ChIP-seq peaks within 1 kb of the transcription start site, averaged over public experiments; at most 1,000 genes are listed

Genes ranked by mean peak score (526):
YOL166W-A, YCR108C, YNR077C, YFL068W, YER190C-B, PTR3, CDC14, YPR202W, YHL049C, YFL064C, YBL111C, YML133C, YER189W, TPO1, YRF1-8, YRF1-5, YRF1-1, YNR014W, SMM1, PHO91, YJL047C-A, UBX6, ROT2, OM14, YRF1-7,
YRF1-6, YRF1-3, YLR162W, YLR161W, YLR159W, YLR156W, RRT15, YLR462W, YEL075C, MMS2, MF(ALPHA)2, YHR218W, RPS29A, RPS9A, MOT1, TRM11, MSI1, HRP1, SOP4, RPS14B, TAD2, KAR2, LYS9, YER138W-A, YMR247W-A,
RKR1, PRP8, YLR159C-A, YLR157C-C, YLR156C-A, YLR154C-H, RPL10, BUD20, YPR158C-C, YPR137C-A, YPL257W-B, YPL257W-A, YOL103W-B, YOL103W-A, YML040W, YML039W, YLR256W-A, YLR227W-A, YLR157C-B, YLR157C-A, YJR027W, YJR026W, YGR038C-A, YGR027W-A, YER138C,
YER137C-A, YDR365W-A, YDR261C-D, YDR261C-C, YAR010C, RPL8A, RPL7A, FES1, MET17, YML054C-A, RPA34, CRM1, ECM11, SDH9, RPL36A, CMC4, RPL9B, YOR192C-B, FMP25, YOR192C-C, YDR034C-D, YDR034C-C, DCD1, CRP1, HSC82,
YIL060W, SNP1, GOT1, AAT2, YLR030W, RPL15A, RPS27A, HIT1, YLR410W-B, YGR161W-B, YFL002W-A, YCL019W, YGL204C, RHB1, RGM1, VPS73, RPL28, RPL27A, GLC7, YDR210W-B, YDR210W-A, SSA2, ERD2, ADH1, YLR410W-A,
YLL066W-B, RPS12, RPL41A, YGR161W-A, YFL002W-B, YDR261W-A, YCL020W, CPP2, YOR192C-A, RPL37A, YHL015W-A, RPS20, SSE1, RPL36B, LEU2, IMD2, YCL021W-A, AAR2, TOS4, TEF2, TEF1, RPS11A, YGL188C-A, RPS26A, YNK1,
CTR3, OLA1, SEC10, RPS31, NPL3, CYM1, PEX27, POM33, YAR1, HSP82, ZPR1, YGR210C, RPL42B, NOC4, ASN1, CBC2, TKL2, YDR170W-A, SEC7, RPL32, ROX3, YNL162W-A, RPL42A, RPL16B, RPL16A,
RPL11B, MRP13, YPL199C, RPL7B, RPL35B, RPL35A, MSH4, RPL1B, RPL1A, MRM2, RPS3, RPS13, CUE5, AIM7, RPS15, RPP2A, YDR261W-B, SRF1, RPS1A, RPL41B, DFR1, TSR1, RPS29B, SEC59, TDH3,
TAH11, SSC1, YKR041W, YOL038C-A, YDJ1, RPS7A, MTQ1, RBP95, YJR028W, YHR140W, RPS24A, NVJ2, ASR1, YLR297W, YHC1, HSP104, YNL054W-A, TRS31, RPL17A, RPL21A, RPS30A, SER1, RPS30B, FYV12, YPR158W-B,
YPR158W-A, YOR142W-A, YMR051C, YML045W-A, YGR161C-C, YER159C-A, YDR316W-A, YDR098C-A, YBR012W-A, YHR214C-C, YHR214C-B, YER160C, AHA1, YML045W, YDR316W-B, YSF3, THO2, SRV2, RPL43A, PUF2, YGR161C-D, YBR012W-B, RPL12B, RPL18A, YDR365W-B,
ESF1, YPR137C-B, YOR142W-B, YMR050C, YIL134C-A, YGR038C-B, VHS2, SAM35, KSP1, FLX1, CHS7, REH1, RPL19A, AAC3, SSA4, RPS22A, RPL39, MBF1, BUD7, YLR227W-B, YBL028C, RPL19B, EMG1, RPS23B, NAT3,
YGR117C, RPS23A, YPR158C-D, YDR098C-B, RPL23A, DSC3, TEM1, RPS1B, RPL6A, CCW12, MSC3, IXR1, HSP78, CPR6, COA4, RPS4B, MNL1, APJ1, UGO1, RPS0B, RPL27B, FRE8, PGK1, ADP1, YML6,
RPS17A, NDJ1, YJR029W, YGR027W-B, YGL235W, UBA1, TRP3, STF1, SEN2, RPS11B, RPP1B, RAD50, NRD1, MTO1, FMP23, ADE57, RPS27B, RPL13A, ECM12, CSM2, RPS26B, COM2, RPL12A, APA1, SSA1,
EFB1, YMR230W-A, RPS10B, RPL2B, YNL284C-B, YNL284C-A, HSP42, HMO1, CDC26, ARG82, YAR068W, RPL33B, MDJ1, HSP12, GCN4, RPS16A, RPL13B, GIR2, CTH1, BBC1, YBL071C-B, RPS8A, KTI11, RPS8B, POP3,
HCH1, AST2, USE1, SMC5, RPS24B, RPS22B, RPL37B, PLM2, YLR326W, RPL38, RPL30, RPL24A, MDV1, ISA1, YNL054W-B, POR1, IRA2, TIM21, RPS14A, RPL26B, VIR1, PNC1, MRP8, HSP10, URN1,
RPS17B, PIN3, ADA2, YOR292C, GAG1, YLR406C-A, YDR042C, YAT1, SSN8, RXT3, RTA1, RPS6B, RPS6A, RPS10A, RPS0A, RPL4A, RPL31B, RPL31A, RPL14B, HEM4, CDC33, CAF20, MOR1, TFA2, RPL24B,
KEI1, STI1, MLH2, BUB3, BTN2, SPO24, RPL33A, RPL14A, YGR050C, FMP48, YCL042W, VRP1, THI20, RSF2, RRT5, RPT1, RPS5, RPS2, RPP0, RPN4, RPL43B, RPL29, RPL22A, QCR6, PDI1,
MON1, GLK1, BMT6, RPS16B, RPL2A, YJL225C, YIL177C, SIS1, LST8, TDA3, UTP6, RPS18A, VMA6, UGA3, SLX8, RPL6B, RPL3, RPL26A, RPL23B, RPL17B, ILV5, GRX3, GLT1, ATG33, ATG27,
RPS25B, POP6, YGK3, TAF5, SDS22, RPS19A, RPL25, PMR1, KTR4, DPH2, CUP2, ACP1, RPS18B, NUP2, GCD6, BMH1, LCB5, HSP60, TOS2, RPS9B, RPL5, RPL40B, RPL40A, PET54, NUP192,
NTC20, MLP2, MLP1, JJJ2, COX11, YDR262W, TIM10, RPL20B, ITR2, FET4, RPL34A, HMF1, RPL21B, ASC1, STE13, RCN2, PMU1, PGM2, PGM1, DIP5, ACC1, YHL008C, YER034W, EDC2, YIR018C-A,
YBR071W, MIT1, HSP26, RPL8B, YBR085C-A, FRA1, YMR242W-A, YFR018C, TMA20, RPL20A, PRM8, IGD1, FAB1, ERV14, YLR154C-G, HRI1, UBC8, UBC4, UBC12, UBC11, BPH1, RPL22B, RSM19, MRPS12, DBP6,
YNL042W-B
